GO term: interleukin-2 binding
Species: Macaca mulatta
Database: Gene Ontology annotations
Description: Binding to interleukin-2.
Identifier: GO:0019976
Synonyms: IL-2 binding
Parent terms: is a growth factor binding; is a cytokine binding
Aspect: molecular function
Evidence codes: IBA biological aspect of ancestor; IEA electronic annotation

Genes annotated directly (3):
- IL2RA (interleukin 2 receptor subunit alpha): enables, IEA
- IL2RB (interleukin 2 receptor subunit beta): enables, IBA; IEA
- IL2RG (interleukin 2 receptor subunit gamma): enables, IEA
